PMC3178610__F5
Homo sapiens, Harmonizome dataset PFOCR Pathway Figure Associations 2023

Determining Signalling Nodes for Apoptosis by a Genetic High-Throughput Screen (Pathway Figure Optical Character Recognition, )

Study: PMC3178610
Link: https://pfocr.wikipathways.org/figures/PMC3178610__F5.html
Set type: pathway

Genes (8):
- GNAS (GNAS complex locus)
- EGR1 (early growth response 1)
- SLC37A4 (solute carrier family 37 member 4)
- NFKBIA (NFKB inhibitor alpha)
- TNF (tumor necrosis factor)
- ATP1A1 (ATPase Na+/K+ transporting subunit alpha 1)
- CCL13 (C-C motif chemokine ligand 13)
- SLC2A1 (solute carrier family 2 member 1)
